Organism: Homo sapiens
Source: Probes & Drugs

Targets (4):
- CSNK2A2 (casein kinase 2 alpha 2): biochemical pActivity 5.46
- CSNK2B (casein kinase 2 beta): biochemical pActivity 5.46
- CSNK2A1 (casein kinase 2 alpha 1): biochemical pActivity 5.46
- RORC (RAR related orphan receptor C): biochemical pActivity 6.18

Compound: PD218681
